GO term: response to fungus
Species: Mus musculus
Database: Gene Ontology annotations
Description: Any process that results in a change in state or activity of a cell or an organism (in terms of movement, secretion, enzyme production, gene expression, etc.) as a result of a stimulus from a fungus.
Identifier: GO:0009620
Synonyms: response to fungi
Parent terms: is a response to other organism
Child terms with annotated genes: response to yeast (20); response to molecule of fungal origin (8); detection of fungus (3); defense response to fungus (54)
Aspect: biological process
Evidence codes: IDA direct assay; IMP mutant phenotype; ISO sequence orthology; ISS sequence or structural similarity

Genes annotated directly (7):
- Atg5 (autophagy related 5): acts upstream of or within, IMP PMID:22710871
- Bak1 (BCL2-antagonist/killer 1): acts upstream of or within, IMP PMID:16893972
- Bcl10 (B cell leukemia/lymphoma 10): acts upstream of or within, IMP PMID:16862125
- Card9 (caspase recruitment domain family, member 9): acts upstream of or within, IMP PMID:16862125
- Il25 (interleukin 25): acts upstream of or within, IDA PMID:12077275
- Malt1 (MALT1 paracaspase): acts upstream of or within, IMP PMID:16862125
- Myo1f (myosin IF): involved in, ISS; ISO

Further genes annotated to more specific terms (61):
Pik3cd, Gapdhrt, Elane, Rarres2, Zbp1, Ptx3, App, Ang2, Ang6, Clec4d, Jagn1, Spon2, Clec1a, Cx3cr1, Mpo, Plcg2, Btk, Ang3, Klrh1, Nlrp10, Vip, Cxcl1, Il36rn, Fam3a, Clec7a,
Ang, Il17a, Ltf, Crk, Tgfb1, Gapdh, Gapdhrt2, Tlr2, Ctsg, Hamp, Myd88, Hrg, Clec4n, Scimp, Tac1, Clec4a2, Gpr15lg, Syk, Slc22a19, Il17ra, Hamp2, Camp, Tslp, Cotl1, Arg1,
Npy, Ang5, Clec4e, Ncf1, Defb19, Leap2, Ang4, Cd209b, Spag11a, Il17rc, Defb42
